propionate catabolic process (GO:0019543)
Mus musculus, miEAA, GO Annotations indirect mature

microRNAs (10):
- mmu-miR-329-3p
- mmu-miR-342-3p
- mmu-miR-362-3p
- mmu-miR-377-3p
- mmu-miR-466f-3p
- mmu-miR-466i-3p
- mmu-miR-466q
- mmu-miR-467f
- mmu-miR-669c-3p
- mmu-miR-7001-3p
